OSR1 (odd-skipped related transcription factor 1)
Homo sapiens, ChEA3, GTEx co-expression library

Content: the 300 genes whose expression follows the factor's most closely across GTEx samples

Co-expressed genes (299):
SOD3, KCTD10, PTGIS, HMCN1, MARVELD1, ACTN1, PKD2, LTBP1, PRDM6, ATL3, CPXM2, SYDE1, CCDC102A, PDE5A, TWSG1, OGN, FBLIM1, MFGE8, C1QTNF2, FLNA, EOGT, MSRB3, CD151, ESYT2, RRAS,
CSPG4, TGFB1I1, SMOC2, LDLRAD2, LPP, IRAG1, FERMT2, KIF7, TLN1, SELENOM, LOXL1-AS1, PRKG1, ADAMTSL3, RSU1, PCDH7, EFEMP1, ITGA8, FBLN5, RAB34, FOXC1, TBXA2R, LINC02269, CALD1, CLIC4, POGLUT3,
RBPMS, FOXC2, CAVIN3, DPYSL3, COL8A2, MYOCD, YAP1, ALDH1B1, PPP1R14A, ADH5, ITGB5, MFAP4, S1PR3, NPR1, ANTXR1, RTL8B, WWTR1, LMOD1, GLIS2, COL4A2, CALHM5, PXDC1, EXT1, KCNK15, METTL24,
FILIP1L, TMEM47, RASL12, CRISPLD1, ANO1, LOXL1, ITGB1, GLT8D2, GEM, KCNMB1, TAGLN, BMPR1A, PCSK7, IGFBP7, C1QTNF7, PDLIM7, FOXP1, HAUS7, ILK, SLC25A34-AS1, PCDHB7, LINC02398, SCARF2, SULF1, MSC-AS1,
VCL, CCDC107, COL14A1, BGN, MYH9, PLS3, STK38L, CRTAP, HOXA3, KANK2, NAV2, CAVIN1, LINC00857, FAT4, MYL9, SPEG, EHD2, KLHL42, MYADM, PID1, ANO6, EFEMP2, MRGPRF-AS1, EMILIN1, TNFSF12,
ACTA2, ESD, HAPLN3, ATP8B2, LTBP2, PDGFC, MRAP2, PCDHB11, SNX9, ARHGEF17, ADARB1, DIAPH2, FMOD, ZNF385D, MIR100HG, COL6A2, CASC18, MRGPRF, TMEM43, C1orf54, SUSD5, COL21A1, FRZB, WDR1, PRRX2,
NXPH3, PPP1R12A, MINDY4, LINC01449, AOC3, ASPN, ELN, CYB5R3, TPM2, FGL2, ROCK1, MYH10, PARVA, LTBP3, TCF7L1, ITGA11, DACT3, HECTD2, HSPG2, FKBP7, OMD, NPR2, UNC45A, TEAD3, SLC12A4,
LZTS2, HOXA2, RAB23, SRF, LINC00670, SH3RF3, AFAP1, NOX4, CRTC3, ITGA9, COPZ2, GPC6, EVC2, MIR497HG, MYL6, DSTN, SORBS1, RTL3, OSBPL5, ATP10A, CDH13, CFAP97, MAN2B2, MCAM, RASSF3,
ECM2, TPH1, TMEM109, ITGB3, PRSS23, WTIP, TES, SNX33, ABL1, LATS2, PDZRN3, RBMS3, FOXL1, CPED1, GPC4, CORO1C, LRRFIP1, PPIC, FAM20C, TBX18, AXL, GINM1, SMIM10, SEC23A, MANBAL,
MXRA7, HTR1B, MYH11, HRH1, PALLD, ARHGAP1, COL4A2-AS1, ENAH, B3GNT9, FAM180A, HCCAT5, PCDHB12, PCDHB9, PCDHB10, FBXL12, CHSY3, ACVR1, AEBP1, ARHGEF39, DNAJC13, ITGA10, CC2D2A, BMP1, MFAP2, FSTL1,
SEPTIN10, TINAGL1, GDF7, ACTB, PHLDB2, CHST14, TSPAN2, GLIPR1, PITPNB, ROR1, TNRC18, MYO1D, MAP7D3, SCMH1, CALHM2, PRUNE2, TNS1, VCAN, THSD7B, FGFR1, ERG, SH3BGRL, PMEPA1, PRDM11, NTF3,
ADAMTS10, MBNL1, PHETA2, CLMP, HS1BP3, KCNQ4, SMTN, ITGA1, GPR20, LDOC1, CNTN4, TOR1AIP1, ZFHX3, UGGT2, ARSJ, MEDAG, SSR4P1, IER5L, RGS5, OPN1SW, SAMMSON, PPP1R12B, GAS6, SACS-AS1
